SLC31A1
Homo sapiens, miEAA, miRTarBase mature

microRNAs (56):
hsa-miR-122-5p, hsa-miR-1237-3p, hsa-miR-124-3p, hsa-miR-1260a, hsa-miR-1260b, hsa-miR-1297, hsa-miR-130a-3p, hsa-miR-130b-3p, hsa-miR-183-5p, hsa-miR-185-5p, hsa-miR-188-3p, hsa-miR-1976, hsa-miR-21-5p, hsa-miR-26a-5p, hsa-miR-26b-5p, hsa-miR-301a-3p, hsa-miR-301b-3p, hsa-miR-3123, hsa-miR-3156-3p, hsa-miR-3177-5p, hsa-miR-3614-3p, hsa-miR-3650, hsa-miR-3666, hsa-miR-3925-5p, hsa-miR-4279,
hsa-miR-4295, hsa-miR-4301, hsa-miR-4306, hsa-miR-4465, hsa-miR-454-3p, hsa-miR-4682, hsa-miR-4722-3p, hsa-miR-500b-3p, hsa-miR-518d-5p, hsa-miR-518e-5p, hsa-miR-518f-5p, hsa-miR-519a-5p, hsa-miR-519b-5p, hsa-miR-519c-5p, hsa-miR-520c-5p, hsa-miR-520g-5p, hsa-miR-522-5p, hsa-miR-523-5p, hsa-miR-526a-5p, hsa-miR-548an, hsa-miR-5571-3p, hsa-miR-5582-5p, hsa-miR-574-5p, hsa-miR-6513-3p, hsa-miR-652-3p,
hsa-miR-6727-3p, hsa-miR-6747-3p, hsa-miR-6867-5p, hsa-miR-6869-5p, hsa-miR-8062, hsa-miR-98-5p
